translation release factor complex
Homo sapiens, Gene Ontology annotations

A heterodimeric complex involved in the release of a nascent polypeptide chain from a ribosome.

Identifier: GO:0018444
Synonyms: eukaryotic peptide chain release factor
Parent terms: is a protein-containing complex; part of cytoplasm
Aspect: cellular component
Evidence codes: IBA biological aspect of ancestor; IDA direct assay; IEA electronic annotation; IPI physical interaction

Genes annotated directly (3):
- GSPT1 (G1 to S phase transition 1): part of, IPI PMID:19417105; IDA PMID:27863242; IBA; IEA
- GSPT2 (G1 to S phase transition 2): part of, IPI PMID:19417105; IBA; IEA
- ETF1 (eukaryotic translation termination factor 1): part of, IPI PMID:19417105; IDA PMID:26245381; IDA PMID:27863242; IBA
